CAMK2A (calcium/calmodulin dependent protein kinase II alpha)
Homo sapiens, KEA3, Cheng.KSIN library

Content: kinase-substrate interactions compiled by Cheng and colleagues

Substrates (44):
- ALOX5 (arachidonate 5-lipoxygenase)
- ATF6 (activating transcription factor 6)
- CARD11 (caspase recruitment domain family member 11)
- CD44 (CD44 molecule (IN blood group))
- CDKN1B (cyclin dependent kinase inhibitor 1B)
- CHAT (choline O-acetyltransferase)
- CLCN3 (Cl-/H+ antiporter 3)
- CSRP3 (cysteine and glycine rich protein 3)
- ESPL1 (extra spindle pole bodies like 1, separase)
- ETS1 (ETS proto-oncogene 1, transcription factor)
- ETS2 (ETS proto-oncogene 2, transcription factor)
- FBXO43 (F-box protein 43)
- FLNA (filamin A)
- GFPT1 (glutamine--fructose-6-phosphate transaminase 1)
- GLO1 (glyoxalase I)
- GRIA1 (glutamate ionotropic receptor AMPA type subunit 1)
- GRIN2B (glutamate ionotropic receptor NMDA type subunit 2B)
- HRH1 (histamine receptor H1)
- HSF1 (heat shock transcription factor 1)
- ITGB1 (integrin subunit beta 1)
- ITGB1BP1 (integrin subunit beta 1 binding protein 1)
- ITPKA (inositol-trisphosphate 3-kinase A)
- LZTS1 (leucine zipper tumor suppressor 1)
- MAPT (microtubule associated protein tau)
- NCOR2 (nuclear receptor corepressor 2)
- NEUROD1 (neuronal differentiation 1)
- OPRM1 (opioid receptor mu 1)
- PINX1 (PIN2 (TERF1) interacting telomerase inhibitor 1)
- PLCB3 (phospholipase C beta 3)
- PLN (phospholamban)
- PPP1R14A (protein phosphatase 1 regulatory inhibitor subunit 14A)
- PRKAR1A (protein kinase cAMP-dependent type I regulatory subunit alpha)
- PRKCD (protein kinase C delta)
- RCHY1 (ring finger and CHY zinc finger domain containing 1)
- RRAD (RRAD, Ras related glycolysis inhibitor and calcium channel regulator)
- RYR2 (ryanodine receptor 2)
- SLN (sarcolipin)
- SMAD2 (SMAD family member 2)
- SNCA (synuclein alpha)
- SPR (sepiapterin reductase)
- SRF (serum response factor)
- STUB1 (STIP1 homology and U-box containing protein 1)
- TH (tyrosine hydroxylase)
- VIM (vimentin)
